Set: Renal Insufficiency, Chronic
Species: Homo sapiens
Database: Enrichr library PhenGenI Association 2021
Set type: genes mapped to variants associated with a trait
Resource: https://www.ncbi.nlm.nih.gov/gap/phegeni

Genes (171):
ABCA4, ACTG1P13, ADAM28, ADCY5, AFF3, AFG2B, AHCYP4, ALCAM, ALOX15, ANXA9, AP5B1, APOL2, APOL4, ATG3P1, ATXN2, BCAS3, CACNA1A, CALM2, CCDC57, CDCA7, CDH23, CERS2, CHMP3, CLMP, COBLL1,
COL8A1, COPS5P1, CPSF2, CRNDE, CST3, DAB2, DACH1, DCDC1, DDX1, DLGAP3, EIF3EP3, EIF4A1P1, EIF4BP3, EPHA7, ESRRG, FAM151B, FBXL18, FIGN, GAS2, GAS7, GATM, GBE1, GCKR, GCNT1, GPATCH2,
GPX1P2, GRIN2A, HACD2, HAS2, HCN1, HNRNPA1P67, HNRNPA1P74, HNRNPA3P8, HPCAL1, HS3ST6, HSD17B3, HTR3A, HTR3B, IDI2, IRX3, KDM3A, KLHL29, KRT8P26, KYNU, LHX5, LIF, LINC01010, LINC01234, LINC01248, LINC01249,
LINC01512, LOC101929660, LOC400800, MADD, MEF2C-AS1, MIR3660, MIR4261, MIR4493, MIR548AD, MIR646HG, MPPED2, MRPS18BP2, MRPS30, MSRB1, NAT8, NPM1P19, NRG1, NRG3, OR1J2, PCSK2, PDILT, PDZRN3, PHKBP1, PIP5K1B, PLCB1,
PLXDC2, PRKAG2, PROM1, PSMA5, PSMB3P2, PTGS1, PTPN13, PTPRM, PVT1, RB1, RIN3, RNA5SP249, RNA5SP404, RNA5SP86, RNA5SP87, RNF103-CHMP3, RNU5E-7P, RNU6ATAC5P, RNY4P22, RPA2P2, RPL10P1, RPL24P7, RPL32P17, RPL35AP19, RPL37A,
RPL5P7, RPL7P61, RPS16P3, RPS3AP51, RPSAP9, RSBN1L, RSL24D1, SALL4P5, SAMD3, SCARNA27, SH3BP4, SHROOM3, SILC1, SLC13A3, SLC16A3, SLC22A2, SLC24A4, SLC25A5P2, SLC28A2, SLC34A1, SLC35B3, SLC6A13, SLC7A15P, SLC7A9, SMTNL2,
SOX11, STC1, STEAP1B, SVIP, SYPL2, TALDO1, TAPT1, TENM2, TET3, TFDP2, TLL1, TMEM229B, TMEM60, UBE2Q2, UBL5P1, UMOD, VEGFA, VENTXP7, WDR37, WDR72, ZNF343
